# HP_HEAD_TREMOR

Organism: Homo sapiens
Source: MSigDB 2026.2.Hs, Human Phenotype Ontology

Head tremor. An unintentional, oscillating to-and-fro muscle movement affecting head movement. [https://orcid.org/0000-0002-0736-9199]

Members (58):
AARS1 AFG3L2 ALS2 ANO3 ATP13A2 CACNA1G CEP104 CIZ1 DNMT1 EIF2AK2 ERLIN1 FUS GBA2 GJC2 GNE HIBCH HSPD1 IFRD1 ITPR1 KARS1 KCNN2 KIF1C LAMA1 LMNB1 NEFL
NKX6-2 NOP56 NOTCH2NLC NPTX1 PEX6 PI4KA PIGA PIK3R5 PLP1 POLR1A PPP2R2B RAB3A RNU12 SCP2 SETX SH3TC2 SIGMAR1 SKOR2 SORD SPG11 SPTBN1 SPTLC1 SPTLC2 STUB1 SYNE1
TARDBP TMEM63A TRIM8 TRMT2B TTPA UBQLN2 UCHL1 VPS13A

Exact source: HP:0002346
